ITP diphosphatase activity
Aspergillus nidulans FGSC A4, Gene Ontology annotations

Catalysis of the reaction: ITP + H2O = IMP + H+ + diphosphate.

Identifier: GO:0036220
Synonyms: inosine-5'-triphosphate pyrophosphohydrolase activity; ITP pyrophosphatase activity
Parent terms: is a nucleoside triphosphate diphosphatase activity
Aspect: molecular function
Evidence codes: IBA biological aspect of ancestor; IEA electronic annotation

Genes annotated directly (2):
- AN8861: enables, IBA; IEA
- ANIA_03964 (non-canonical purine NTP pyrophosphatase): enables, IBA; IEA
